Organism: Homo sapiens
Source: miEAA, NPInter mature

microRNAs (72):
hsa-miR-106a-3p, hsa-miR-1245a, hsa-miR-128-3p, hsa-miR-132-3p, hsa-miR-145-3p, hsa-miR-146a-3p, hsa-miR-16-1-3p, hsa-miR-16-2-3p, hsa-miR-181c-3p, hsa-miR-182-3p, hsa-miR-1825, hsa-miR-183-3p, hsa-miR-187-3p, hsa-miR-195-3p, hsa-miR-198, hsa-miR-199a-3p, hsa-miR-199b-3p, hsa-miR-212-3p, hsa-miR-218-2-3p, hsa-miR-25-3p, hsa-miR-27b-3p, hsa-miR-28-3p, hsa-miR-29a-3p, hsa-miR-3065-3p, hsa-miR-3126-3p,
hsa-miR-3128, hsa-miR-3139, hsa-miR-3143, hsa-miR-3148, hsa-miR-3160-3p, hsa-miR-3192-5p, hsa-miR-32-3p, hsa-miR-323b-3p, hsa-miR-326, hsa-miR-330-3p, hsa-miR-338-3p, hsa-miR-33a-3p, hsa-miR-34a-3p, hsa-miR-34c-3p, hsa-miR-363-3p, hsa-miR-367-3p, hsa-miR-4261, hsa-miR-4280, hsa-miR-4302, hsa-miR-448, hsa-miR-449a, hsa-miR-449b-3p, hsa-miR-450b-3p, hsa-miR-452-3p, hsa-miR-494-3p,
hsa-miR-495-3p, hsa-miR-509-3p, hsa-miR-511-5p, hsa-miR-514a-3p, hsa-miR-514b-3p, hsa-miR-518c-3p, hsa-miR-558, hsa-miR-584-5p, hsa-miR-589-3p, hsa-miR-592, hsa-miR-593-3p, hsa-miR-597-5p, hsa-miR-599, hsa-miR-665, hsa-miR-7-1-3p, hsa-miR-7-2-3p, hsa-miR-708-3p, hsa-miR-875-3p, hsa-miR-891a-5p, hsa-miR-921, hsa-miR-92a-1-5p, hsa-miR-92b-3p

microRNA set: TXNL1
